# ATP-binding cassette (ABC) transporter complex

Organism: Homo sapiens
Source: Gene Ontology annotations
Aspect: cellular component
Evidence codes: IBA biological aspect of ancestor; IDA direct assay; IEA electronic annotation; IPI physical interaction; NAS non-traceable author statement; TAS traceable author statement

A complex for the transport of metabolites into and out of the cell, typically comprised of four domains; two membrane-associated domains and two ATP-binding domains at the intracellular face of the membrane, that form a central pore through the plasma membrane. Each of the four core domains may be encoded as a separate polypeptide or the domains can be fused in any one of a number of ways into multidomain polypeptides. In Bacteria and Archaebacteria, ABC transporters also include substrate binding proteins to bind substrate external to the cytoplasm and deliver it to the transporter.

Genes annotated directly (9):
- ABCA2 (ATP binding cassette subfamily A member 2): part of, NAS PMID:11178988
- ABCB10 (ATP binding cassette subfamily B member 10): part of, IPI PMID:30765471; IEA
- ABCB6 (ATP binding cassette subfamily B member 6 (LAN blood group)): part of, NAS PMID:11955620
- ABCB7 (ATP binding cassette subfamily B member 7): part of, IPI PMID:30765471
- ABCB8 (ATP binding cassette subfamily B member 8): part of, TAS PMID:9878413; IEA
- ABCD4 (ATP binding cassette subfamily D member 4): part of, NAS PMID:9266848
- ABCG5 (ATP binding cassette subfamily G member 5): part of, IDA PMID:16893193; IDA PMID:27144356; IBA
- ABCG8 (ATP binding cassette subfamily G member 8): part of, IDA PMID:16893193; IDA PMID:27144356
- FECH (ferrochelatase): part of, IPI PMID:30765471

Identifier: GO:0043190
Parent terms: is a ATPase dependent transmembrane transport complex; is a plasma membrane protein complex
